# protein/peptide modification: increased (nocodazole)

Organism: Saccharomyces cerevisiae S288C
Source: Saccharomyces Genome Database phenotype annotations

Genes whose perturbation gives this phenotype (2):
- KIN4 (putative serine/threonine protein kinase KIN4): null, classical genetics, slow migrating forms of Bfa1p resulting for Cdc5p phosphorylation become apparent in the null mutant PMID:36321416
- PPH22 (phosphoprotein phosphatase 2A catalytic subunit PPH22): null, classical genetics, increased phosphorylation of Cdc13p at S249 and/or S255 (telomerase recruitment domain) during the G PMID:25387524

Parent terms: is a protein/peptide modification: increased
